Organism: Mus musculus
Source: Mouse Genome Informatics, Mammalian Phenotype annotations of single-gene genotypes

Genes whose perturbation gives this phenotype (2):
- Ror2 (receptor tyrosine kinase-like orphan receptor 2): Ror2<tm1Ymi>/Ror2<tm1Ymi> PMID:14745966
- Xylt1 (xylosyltransferase 1): Xylt1<npo>/Xylt1<npo> PMID:24161523

Further genes annotated to more specific terms (94):
Cbs, Lep, Csgalnact1, Mmp14, Tnni2, Pds5b, Sox9, Cibar1, Shh, Evc, Gli2, Phex, Gdf5, Rpl38, Wnt5a, Hoxc8, Tbx15, Gsc, Col9a2, Runx3, Pkdcc, Wdr4, Vkorc1, Phospho1, Il6st,
Gli3, Scx, Slc10a7, Lrrk1, Trp63, Stac3, Nbr1, Ccd, Fbf1, Nsun2, Postn, Pgr, Tram2, Smpd3, Prkg2, Evc2, Cyp27b1, Ift172, Hspg2, Duoxa2, Fbn2, Bmper, Tgfbr3, Morc2a, Npat,
Fgf9, Runx2, Npr2, Pthlh, Rala, Adamts17, Bpnt2, Pax8, Cacna1s, Timp1, stm, Pbxip1, Sik3, Foxc1, Snapc4, Col2a1, Zfhx4, Nabp2, Inpp4b, Cpap, Tent5a, Tgfb2, Sp8, Pappa2, Dusp3,
Fgfr3, Fgf10, Cdkn1c, Ostm1, Kdm6b, Ihh, Pax1, Socs2, Sparc, Hoxd9, Acan, Col1a1, Wnt7a, Amer1, Nipbl, Dym, Mmp16, Bmp5, tch

Phenotype: abnormal forelimb stylopod morphology
any structural anomaly of the proximal element of the forelimb including the humerus
Identifier: MP:0003854
Parent terms: is a abnormal forelimb morphology
Child terms with annotated genes: abnormal humerus morphology (96)
